Compound: diazinon
Species: Homo sapiens
Database: DSigDB
Evidence: PubChem bioassay activity

Targets (3):
- AHR (aryl hydrocarbon receptor): Potency 6.859 uM; AhR Potency (uM) 7.26538 uM
- CYP19A1 (cytochrome P450 family 19 subfamily A member 1): Potency 17.2289 uM
- CYP3A4 (cytochrome P450 family 3 subfamily A member 4): Potency 5.0119 uM
